autosomal recessive intellectual developmental disorder 70
Xenopus laevis, Alliance of Genome Resources disease annotations

An autosomal recessive intellectual developmental disorder that is characterized primarily by impaired intellectual developmen and that has material basis in homozygous mutation in the RSRC1 gene on chromosome 3q25.

Identifier: DOID:0081231
Synonyms: Mental Retardation, Autosomal Recessive 70; MRT70; RSRC1-related disorder
Parent terms: is a autosomal recessive intellectual developmental disorder
Evidence codes: IEA electronic annotation

Associated genes (2):
- rsrc1.L (arginine/serine-rich coiled-coil 1 L homeolog): implicated via orthology, IEA based on RSRC1 (Hsa)
- rsrc1.S (arginine/serine-rich coiled-coil 1 S homeolog): implicated via orthology, IEA based on RSRC1 (Hsa)
